Organism: Homo sapiens
Source: Gene Ontology annotations
Aspect: biological process
Evidence codes: IEA electronic annotation; ISS sequence or structural similarity

Genes annotated directly (3):
- BMPR1A (bone morphogenetic protein receptor type 1A): involved in, ISS; IEA
- MAML1 (mastermind like transcriptional coactivator 1): involved in, ISS; IEA
- TBX5 (T-box transcription factor 5): involved in, ISS; IEA

GO term: atrioventricular node cell development
The process whose specific outcome is the progression of an atrioventricular (AV) node cell over time, from its formation to the mature state.
Identifier: GO:0060928
Synonyms: AV node cell development
Parent terms: is a cardiac pacemaker cell development; part of atrioventricular node cell differentiation
